Disease: Reflex, Pendular
Species: Homo sapiens
Database: DisGeNET, curated associations
UMLS: C0277850
Class: Finding

Associated genes (5):
- ABAT (4-aminobutyrate aminotransferase): score 0.30; CTD; 1 papers
- CHRNB2 (cholinergic receptor nicotinic beta 2 subunit): score 0.30; CTD; 1 papers
- PMP22 (peripheral myelin protein 22): score 0.30; CTD; 1 papers
- ATXN7 (ataxin 7): score 0.30; CTD; 1 papers
- TTPA (alpha tocopherol transfer protein): score 0.30; CTD; 1 papers
